Organism: Homo sapiens
Source: DoRothEA
Confidence scale: A (highest, curated) to E (lowest, predicted from motifs or co-expression)

Confidence A, negative mode of regulation (4):
PGF USP7 FAS LTBP1

Confidence A, positive mode of regulation (71):
- IL6ST (interleukin 6 cytokine family signal transducer)
- CD274 (CD274 molecule)
- IGF1 (insulin like growth factor 1)
- IL21 (interleukin 21)
- FOS (Fos proto-oncogene, AP-1 transcription factor subunit)
- ZFP36 (ZFP36 zinc finger CCCH-type)
- IL2RA (interleukin 2 receptor subunit alpha)
- ETV6 (ETS variant transcription factor 6)
- MUC1 (mucin 1, cell surface associated)
- HAMP (hepcidin antimicrobial peptide)
- HSPB1 (heat shock protein family B (small) member 1)
- IRF1 (interferon regulatory factor 1)
- MUC4 (mucin 4, cell surface associated)
- RORA (RAR related orphan receptor A)
- PIM1 (Pim-1 proto-oncogene, serine/threonine kinase)
- TIMP1 (TIMP metallopeptidase inhibitor 1)
- VIP (vasoactive intestinal peptide)
- TRH (thyrotropin releasing hormone)
- CYP19A1 (cytochrome P450 family 19 subfamily A member 1)
- COPS5 (COP9 signalosome subunit 5)
- MYC (MYC proto-oncogene, bHLH transcription factor)
- VEGFA (vascular endothelial growth factor A)
- HIF1A (hypoxia inducible factor 1 subunit alpha)
- CDK4 (cyclin dependent kinase 4)
- A2M (alpha-2-macroglobulin)
- TP53 (tumor protein p53)
- STAT1 (signal transducer and activator of transcription 1)
- KLF11 (KLF transcription factor 11)
- CCND3 (cyclin D3)
- REG1A (regenerating family member 1 alpha)
- RNLS (renalase, FAD dependent amine oxidase)
- BCL2 (BCL2 apoptosis regulator)
- CDKN1A (cyclin dependent kinase inhibitor 1A)
- BCL2L1 (BCL2 like 1)
- HMOX1 (heme oxygenase 1)
- VEGFB (vascular endothelial growth factor B)
- BIRC5 (baculoviral IAP repeat containing 5)
- BIRC3 (baculoviral IAP repeat containing 3)
- TWIST1 (twist family bHLH transcription factor 1)
- NNMT (nicotinamide N-methyltransferase)
- SAA1 (serum amyloid A1)
- ESR2 (estrogen receptor 2)
- CCL2 (C-C motif chemokine ligand 2)
- OSM (oncostatin M)
- ROR1 (ROR family WNT receptor 1)
- NOX5 (NADPH oxidase 5)
- ESR1 (estrogen receptor 1)
- CHI3L1 (chitinase 3 like 1)
- IL10 (interleukin 10)
- MCL1 (MCL1 apoptosis regulator, BCL2 family member)
- SOCS3 (suppressor of cytokine signaling 3)
- S100A11 (S100 calcium binding protein A11)
- SOCS1 (suppressor of cytokine signaling 1)
- CSRP1 (cysteine and glycine rich protein 1)
- EGFR (epidermal growth factor receptor)
- CCND1 (cyclin D1)
- GFAP (glial fibrillary acidic protein)
- IL6 (interleukin 6)
- MYD88 (MYD88 innate immune signal transduction adaptor)
- PTGS2 (prostaglandin-endoperoxide synthase 2)
- MMP3 (matrix metallopeptidase 3)
- CCND2 (cyclin D2)
- BCL6 (BCL6 transcription repressor)
- PRF1 (perforin 1)
- CFB (complement factor B)
- CRP (C-reactive protein)
- IFNAR1 (interferon alpha and beta receptor subunit 1)
- JUNB (JunB proto-oncogene, AP-1 transcription factor subunit)
- LBP (lipopolysaccharide binding protein)
- PTPN13 (protein tyrosine phosphatase non-receptor type 13)
- CISH (cytokine inducible SH2 containing protein)

Transcription factor: STAT3 (signal transducer and activator of transcription 3)
